KIAA1958
Homo sapiens, miEAA, miRTarBase mature

microRNAs (59):
- hsa-miR-4258
- hsa-miR-5193
- hsa-miR-5186
- hsa-miR-25-3p
- hsa-miR-367-3p
- hsa-miR-4726-3p
- hsa-miR-370-3p
- hsa-miR-4469
- hsa-miR-4756-3p
- hsa-miR-5703
- hsa-miR-4516
- hsa-miR-629-3p
- hsa-miR-5047
- hsa-miR-767-5p
- hsa-miR-1301-3p
- hsa-miR-3612
- hsa-miR-4531
- hsa-miR-192-5p
- hsa-miR-4740-3p
- hsa-miR-660-3p
- hsa-miR-889-5p
- hsa-miR-1910-3p
- hsa-miR-32-3p
- hsa-miR-4660
- hsa-miR-7108-3p
- hsa-miR-4775
- hsa-miR-4667-3p
- hsa-miR-4434
- hsa-miR-1202
- hsa-miR-1272
- hsa-miR-32-5p
- hsa-miR-135a-5p
- hsa-miR-4279
- hsa-miR-92b-3p
- hsa-miR-4719
- hsa-miR-197-3p
- hsa-miR-6867-3p
- hsa-miR-1915-3p
- hsa-miR-1266-3p
- hsa-miR-1976
- hsa-miR-6764-5p
- hsa-miR-605-5p
- hsa-miR-6893-3p
- hsa-miR-650
- hsa-miR-6812-3p
- hsa-miR-92a-3p
- hsa-miR-6511a-5p
- hsa-miR-3972
- hsa-miR-363-3p
- hsa-miR-4713-5p
- hsa-miR-4793-3p
- hsa-miR-500a-3p
- hsa-miR-4777-3p
- hsa-miR-5006-5p
- hsa-miR-1470
- hsa-miR-7703
- hsa-miR-135b-5p
- hsa-miR-6840-3p
- hsa-miR-6771-3p
